negative regulation of epidermal growth factor receptor signaling pathway (GO:0042059)
Drosophila melanogaster, FlyEnrichr library GO Biological Process GeneRIF

Set type: genes linked to the term through PubMed papers that mention both

Genes (22):
- E2f1 (E2F transcription factor 1)
- awd (abnormal wing discs)
- B-H1 (BarH1)
- dpp (decapentaplegic)
- Cbl (Cbl proto-oncogene)
- Mkp3 (Mitogen-activated protein kinase phosphatase 3)
- mir-11 (mir-11 stem loop)
- shi (shibire)
- Ptp4E (Protein tyrosine phosphatase 4E)
- Ptp10D (Protein tyrosine phosphatase 10D)
- Ptp61F (Protein tyrosine phosphatase 61F)
- rho (rhomboid)
- dome (domeless)
- pum (pumilio)
- mir-998 (mir-998 stem loop)
- yki (yorkie)
- B-H2 (BarH2)
- Pvr (PDGF- and VEGF-receptor related)
- Actn (alpha actinin)
- Bap170 (Brahma associated protein 170kD)
- tay (tay bridge)
- Egfr (Epidermal growth factor receptor)
